Integration Of Viral DNA Into Host Genomic DNA
Homo sapiens, Enrichr library Reactome Pathways 2024

Set type: genes taking part in a curated pathway
Resource: https://reactome.org/download-data

Genes (9):
BANF1 GAG GAG-POL HMGA1 PSIP1 REV SGTA VIF VPR
